GO term: laminin-1 binding
Species: Sus scrofa
Database: Gene Ontology annotations
Description: Binding to laminin-1, a glycoprotein trimer with the subunit composition alpha1, beta1, gamma1.
Identifier: GO:0043237
Synonyms: laminin-111 binding
Parent terms: is a laminin binding
Aspect: molecular function
Evidence codes: IEA electronic annotation

Genes annotated directly: enables, IEA (4):
- SLIT2 (slit guidance ligand 2)
- SHH (sonic hedgehog signaling molecule)
- PXDN (peroxidasin)
- NTN4 (netrin 4)
